Organism: Homo sapiens
Source: Probes & Drugs

Targets (5):
- CA2 (carbonic anhydrase 2): biochemical pActivity 7.4
- CA9 (carbonic anhydrase 9): biochemical pActivity 7.33
- CA12 (carbonic anhydrase 12): biochemical pActivity 8.17
- CA14 (carbonic anhydrase 14): biochemical pActivity 7.01
- CA1 (carbonic anhydrase 1): biochemical pActivity 5.04

Compound: PD182079
